steroid metabolic process (GO:0008202)
Drosophila melanogaster, FlyEnrichr library GO Biological Process GeneRIF Predicted zscore

Set type: genes predicted for the term from their co-expression with genes already linked to it

Genes (107):
ab, AGO1, Antp, B-H1, bowl, br, brat, Cad99C, CBP, Cip4, Cirl, CrebA, Crtc, Dad, dally, DCP2, Delta, dlp, drl, ds, dve, E(spl)mgamma-HLH, ec, EcR, ed,
Egfr, Eip75B, elB, emc, en, esn, eyg, Fas3, fj, fra, fs(1)h, ft, fw, fz, fz2, GEFmeso, Gli, grh, grn, gukh, hbs, heph, hid, ihog, InR,
insc, Inx2, jing, jvl, kkv, klar, klu, knk, kug, mahe, mew, mid, mirr, Mrtf, mthl5, nkd, nmo, noc, Nrg, Nrx-IV, numb, ogre, PDZ-GEF, pk, PlexB,
pon, Psi, Ptp10D, pyr, robo2, Rok, rols, rst, S, salm, sano, sd, Sema2b, Ser, shg, sinu, spen, stan, stx, tara, TBPH, tkv, Tnks, Toll-7, Tollo,
trn, ttk, Ubr3, uif, wnd, Wnt5, zip
